negative regulation of lung blood pressure
Rattus norvegicus, Gene Ontology annotations

The process that decreases the force with which blood travels through the lungs.

Identifier: GO:0061767
Synonyms: negative regulation of pulmonary blood pressure
Parent terms: is a regulation of lung blood pressure
Aspect: biological process
Evidence codes: IGI genetic interaction

Genes annotated directly (1):
- Smad3 (SMAD family member 3): involved in, IGI with RNAcentral:URS0000554A4F_10116 PMID:27038547
